Organism: Homo sapiens
Source: GenCC gene-disease validity submissions

Genes (1):
- BRAF (B-Raf proto-oncogene, serine/threonine kinase): limited (autosomal dominant, Ambry Genetics)

Disease: anaplastic astrocytoma
Identifier: MONDO:0016684
